Recurrent Acute Otitis Media
Homo sapiens, Harmonizome dataset DisGeNET Gene-Disease Associations

Link: https://www.disgenet.org/browser/0/1/0/C0395866
Set type: disease
Association: gene-disease associations curated from genetic association studies
Measurement: genetic association by data aggregation from genome-wide association and other genetic association studies

Genes (11):
- C4B (complement C4B (Chido/Rodgers blood group))
- CD14 (CD14 molecule)
- COL2A1 (collagen type II alpha 1 chain)
- CXCL8 (C-X-C motif chemokine ligand 8)
- HMGB1 (high mobility group box 1)
- IL10 (interleukin 10)
- IL1A (interleukin 1 alpha)
- MBL2 (mannose binding lectin 2)
- NT5E (5'-nucleotidase ecto)
- TLR2 (toll like receptor 2)
- TLR4 (toll like receptor 4)
